microRNA set: GO0007528 neuromuscular junction development
Species: Homo sapiens
Database: miEAA, miRWalk GO mature

microRNAs (42):
- hsa-miR-34a-5p
- hsa-miR-29c-3p
- hsa-miR-125a-5p
- hsa-miR-149-5p
- hsa-miR-218-5p
- hsa-miR-16-5p
- hsa-miR-29a-3p
- hsa-miR-124-3p
- hsa-miR-26b-5p
- hsa-miR-193b-3p
- hsa-miR-197-3p
- hsa-miR-1229-3p
- hsa-miR-375-3p
- hsa-miR-335-5p
- hsa-miR-181d-5p
- hsa-miR-92a-3p
- hsa-miR-423-5p
- hsa-miR-615-3p
- hsa-miR-100-5p
- hsa-miR-18a-3p
- hsa-miR-181b-5p
- hsa-miR-484
- hsa-miR-186-5p
- hsa-miR-744-5p
- hsa-miR-1-3p
- hsa-miR-122-5p
- hsa-miR-769-3p
- hsa-miR-125b-5p
- hsa-miR-29b-3p
- hsa-miR-10a-5p
- hsa-miR-196b-5p
- hsa-miR-99a-5p
- hsa-miR-550a-3p
- hsa-miR-19b-1-5p
- hsa-miR-377-3p
- hsa-miR-93-3p
- hsa-miR-205-5p
- hsa-miR-328-3p
- hsa-miR-378a-3p
- hsa-let-7b-5p
- hsa-miR-320a-3p
- hsa-miR-7-5p
